Gene list: GCN5
Organism: Saccharomyces cerevisiae
Source: YeastEnrichr library PPI Hubs BioGRID 2018
Set type: interaction partners of the named gene

Genes (286):
MOT1, HSF1, HAA1, ATP7, ADH1, CRT10, HHF1, ATG42, MYO2, DHH1, RVB2, HHT2, RPL20A, YHB1, SPT16, HTB2, GFA1, RPP2B, SPT21, SCJ1, IRE1, SRV2, RCK1, SBA1, PRS1,
SGF11, RPG1, PFK2, RCO1, AHC2, NOT5, PDR1, YLR412C-A, SPT3, RPB3, HSC82, NAB6, RIX7, FET4, ECM22, RPN1, HTB1, NAB2, TIF34, RSC8, SUS1, SNF12, RXT3, MED1, UME1,
DIG1, YPI1, SEC18, DIS3, AHC1, TAF9, MLP1, PUF6, PGK1, GLC7, APM3, RIE1, NOP7, RVB1, VMA8, CDC39, IKI3, TSA1, MRL1, NOP9, BUL1, LYS20, HHT1, POL5, CBF5,
ELP3, ATXN7, RPD3, FAA4, ASC1, GAL4, CHC1, UME6, SSZ1, RPP1B, YSH1, KAR2, GCD7, MCM6, GLE2, RPL30, RPP1A, RPT2, SPT7, SNF2, NOP58, CLA4, HSP104, CDC53, REG1,
DIT1, RPB2, SFI1, GCN20, RPT5, ADE3, CHA1, RPO21, MRPL22, SEH1, SUP35, ARP9, CHS1, PSK1, VMA1, RSC4, FBA1, SWI3, YLR157C-B, NOG1, MRP1, VMA6, SRB6, UTP22, SRP40,
SPT20, IL1A, GLN3, GAC1, MAM33, SPT5, TRP5, CKA2, TFC1, GIP3, MDJ1, GIS2, TRP3, YGR130C, PPZ2, HFI1, RPS25B, GCD11, SEC1, RPS25A, TADA2A, HHF2, BUD14, INO80, KRE33,
CCT3, SDS22, TRM1, TIF1, ENO2, PHO85, PIL1, SNF3, PRE5, EFT1, GSP1, RBA50, RPS29B, CMK1, NAP1, NUP116, IMD2, CLU1, SSC1, BRX1, SGF73, CDC3, MMS4, TAF10, MAE1,
ADA2, UBP8, TAF5, PPN1, IFH1, SWH1, HTZ1, GAR1, SWI1, FAS1, RPC82, SNU13, HTA1, YAP1, RQC2, SGF29, CDC73, VPS1, STU1, SRB4, GCN5, RSP5, HTA2, TAF6, SNF5,
SUB2, RAD59, CMD1, RPL14A, GCN4, MLP2, RSC30, COP1, GAL11, RTG2, RPL12A, BEM2, STE12, RPC40, RPH1, UBI4, SAH1, AFT1, RPL16A, PRP43, TAF3, ADR1, ASF1, FPR4, TUB2,
CTI6, RPT6, SPT10, ERB1, TRA1, SOD2, SRP1, SAP185, RPP0, MKS1, BMH1, HSP26, CYC8, HSP82, CNA1, CDC48, HAC1, AKR1, SEA4, RPS9A, SSA3, BMH2, SPT8, GCD6, UBP12,
YKT6, PTK2, TAF1, HCM1, CHD1, TEF4, CCT8, MSN4, NIP1, URA7, DST1, MYO1, RPL2A, CRM1, HIST1H3A, EFT2, SNF1, TDH1, RPL1A, TDH3, NPL3, TAF12, TDH2, NUP57, SEC26,
PUF3, SEC27, NOP15, NGG1, RPP2A, SIN3, MYO3, CCR4, RVS161, SPT15, NUP42
